Curated Gene Ontology annotations of one organism
Evidence codes: IDA direct assay; IMP mutant phenotype; ISS sequence or structural similarity; TAS traceable author statement

cell outer membrane (cellular component, GO:0009279)
- PSPPH_B0027 (Conjugal transfer protein): located in, TAS PMID:15035043

cytoplasm (cellular component, GO:0005737)
- sdhE (FAD assembly factor SdhE): located in, ISS

outer membrane-bounded periplasmic space (cellular component, GO:0030288)
- PSPPH_B0032 (Conjugal transfer protein): located in, TAS PMID:11371529
- PSPPH_B0025 (Transglycosylase SLT domain-containing protein): located in, TAS PMID:15035043

pilus (cellular component, GO:0009289)
- PSPPH_B0026 (Conjugal transfer protein): located in, TAS PMID:15035043

plasma membrane (cellular component, GO:0005886)
- pvdT (Pyoverdine export ATP-binding/permease protein PvdT): located in, ISS

glycerol metabolic process (biological process, GO:0006071)
- glpK (Glycerol kinase): involved in, ISS

nickel cation transport (biological process, GO:0015675)
- PSPPH_2291 (ABC transmembrane type-1 domain-containing protein): involved in, TAS PMID:12928499
- PSPPH_2293 (Solute-binding protein family 5 domain-containing protein): involved in, TAS PMID:12928499

pilus assembly (biological process, GO:0009297)
- PSPPH_B0032: involved in, IMP PMID:11371529

protein secretion by the type IV secretion system (biological process, GO:0030255)
- PSPPH_B0026: involved in, TAS PMID:15035043
- PSPPH_B0027: involved in, TAS PMID:15035043
- PSPPH_B0025: involved in, TAS PMID:15035043

ATPase-coupled transmembrane transporter activity (molecular function, GO:0042626)
- PSPPH_2293: enables, TAS PMID:12928499

FAD binding (molecular function, GO:0071949)
- PSPPH_1014 (Renalase): enables, IDA PMID:26016690

NAD binding (molecular function, GO:0051287)
- PSPPH_1014: enables, IDA PMID:26016690

NADP binding (molecular function, GO:0050661)
- PSPPH_1014: enables, IDA PMID:26016690

glycerol kinase activity (molecular function, GO:0004370)
- glpK: enables, ISS

nickel cation transmembrane transporter activity (molecular function, GO:0015099)
- PSPPH_2291: enables, TAS PMID:12928499
- PSPPH_2293: enables, TAS PMID:12928499

oxidoreductase activity, acting on NAD(P)H, oxygen as acceptor (molecular function, GO:0050664)
- PSPPH_1014: enables, IDA PMID:26016690

protein homodimerization activity (molecular function, GO:0042803)
- hemF (Oxygen-dependent coproporphyrinogen-III oxidase): enables, ISS

transaldolase activity (molecular function, GO:0004801)
- tal (Transaldolase): enables, ISS

Organism: Pseudomonas savastanoi pv. phaseolicola 1448A
